vein smooth muscle contraction
Rattus norvegicus, Gene Ontology annotations

A process in which force is generated within smooth muscle tissue, resulting in a change in muscle geometry. This process occurs in the vein. Force generation involves a chemo-mechanical energy conversion step that is carried out by the actin/myosin complex activity, which generates force through ATP hydrolysis. The vein is a vessel carrying blood away from the capillary beds.

Identifier: GO:0014826
Parent terms: is a phasic smooth muscle contraction; is a vascular associated smooth muscle contraction
Aspect: biological process
Evidence codes: IBA biological aspect of ancestor; IEA electronic annotation; ISO sequence orthology

Genes annotated directly (4):
- Edn2 (endothelin 2): involved in, IBA; ISO
- Edn3 (endothelin 3): involved in, IBA; ISO
- Ednrb (endothelin receptor type B): involved in, IEA; ISO
- Edn1 (endothelin 1): involved in, IBA; IEA; ISO
